# Myoclonus

Organism: Homo sapiens
Source: Enrichr library DisGeNET
Set type: genes associated with a disease
Resource: https://www.disgenet.org

Genes (153):
CSTB, MT-TI, GPHN, GUF1, TWNK, PSEN1, PLCB1, KCND3, CHMP2B, NAGA, ATP13A2, SDHAF1, CNTN2, PLXNB1, ST3GAL5, PLPBP, PFKL, SORL1, MAPT, PNPO, PRRT2, SPTAN1, RFT1, GAMT, SLC52A2,
SDHA, MT-TK, SIK1, TOE1, SLC27A4, TAF1, SCN2A, GLRB, TPP1, PPT1, GBA1, MECP2, FARS2, APOE, SGCE, ADCY5, SC5D, BRCA2, CTNND2, SELENOP, ATM, ANO3, FLAD1, STAMBP, ATXN2,
SLC6A5, CHD2, DDC, PRDM8, STXBP1, PRKCG, GLYCTK, TBP, NTRK2, CLN5, MAPK10, KCNQ2, ADRA2B, DAB1, LY6E, ASAH1, PIGA, AAAS, APP, TOMM40, TSPYL1, SERPINI1, CCDC88A, LIAS, DCX,
IL6, GCSH, ST3GAL3, EPM2A, SLC2A1, SCARB2, CLN6, NME1, NEU1, DRD2, MMEL1, AP5Z1, GOSR2, FRRS1L, TOR1A, FAME3, UCN, CARS2, CDKL5, ZNHIT3, ADSL, DNM1, AMT, CTSF, KCNC1,
GLDC, KCTD17, GRIN2B, SNCA, PURA, ABCA7, LMNB2, TYROBP, CYP2D6, TBC1D24, SCN1A, MT-TF, SDHD, SCN8A, GCH1, PRNP, GABRB3, SLC25A22, CLN8, PSAP, CYP27A1, MT-ND4, CACNA1B, NHLRC1, MFSD8,
TH, MT-TP, MECR, THAP1, PSEN2, TSEN54, KCNA2, AFG3L2, CPLX1, BSCL2, QDPR, MT-TL1, PCDH19, IL10, KCNQ3, POLG, TREM2, CYP2C19, CLN3, PRICKLE1, GLRA1, HIBCH, NKX2-1, ARX, ISYNA1,
SLC52A3, POMGNT1, NOL3
